# Gata4 (GATA binding protein 4) (part 3 of 4)

Organism: Mus musculus
Source: TFLink, small- and large-scale evidence

Targets, continued:
Micu2 Micu3 Mid1 Mid1ip1 Mid2 Mideas Midn Mief1 Mief2 Mien1 Mier1 Mier2 Mier3 Mif Mif4gd Miga1 Miga2 Miip Mill2 Milr1 Mims1 Mims2 Mindy1 Mindy2 Mindy3
Mink1 Mios Mipep Mipol1 Mis12 Mis18a Mis18bp1 Misfa Misp3 Mitd1 Mitf Mix23 Mixl1 Mki67 Mkks Mkln1 Mknk1 Mknk2 Mkrn1 Mkrn2 Mkrn3 Mks1 Mkx Mlana Mlec
Mlf1 Mlf2 Mlh1 Mlh3 Mlip Mlkl Mllt1 Mllt10 Mllt11 Mllt3 Mllt6 Mlst8 Mlx Mlxip Mlxipl Mlycd Mmaa Mmab Mmachc Mmadhc Mmd Mme Mmgt1 Mmgt2 Mmp10
Mmp11 Mmp14 Mmp15 Mmp16 Mmp17 Mmp19 Mmp24 Mmp25 Mmp27 Mmp28 Mmp9 Mms19 Mms22l Mmut Mn1 Mnat1 Mnd1 Mndal Mnmip1 Mns1 Mnt Mnx1 Moap1 Mob1a Mob1b
Mob2 Mob3a Mob3b Mob3c Mob4 Mocos Mocs1 Mocs2 Mocs3 Mogat1 Mogat2 Mogs Mon1a Mon1b Mon2 Morc2a Morc3 Morc4 Morf4l1 Morf4l2 Morn1 Morn2 Morn4 Morn5 Mosmo
Mospd1 Mospd2 Mospd3 Mov10 Mov10l1 Mpc1 Mpc2 Mpdu1 Mpdz Mpg Mphosph10 Mphosph6 Mphosph8 Mphosph9 Mpi Mplkip Mpnd Mpo Mpp1 Mpp2 Mpp3 Mpp4 Mpp7 Mppe1 Mpped2
Mprip Mpst Mpv17 Mpv17l Mpv17l2 Mpz Mpzl1 Mpzl2 Mpzl3 Mr1 Mrap Mrap2 Mras Mrc2 Mre11a Mreg Mrfap1 Mrgbp Mrgpre Mrgprf Mri1 Mrm1 Mrm2 Mrm3 Mrnip
Mro Mroh1 Mroh5 Mroh6 Mroh8 Mrpl1 Mrpl10 Mrpl11 Mrpl12 Mrpl13 Mrpl14 Mrpl15 Mrpl16 Mrpl17 Mrpl18 Mrpl19 Mrpl2 Mrpl20 Mrpl21 Mrpl22 Mrpl23 Mrpl24 Mrpl27 Mrpl28 Mrpl3
Mrpl30 Mrpl32 Mrpl33 Mrpl34 Mrpl35 Mrpl36 Mrpl37 Mrpl38 Mrpl39 Mrpl4 Mrpl40 Mrpl41 Mrpl42 Mrpl43 Mrpl44 Mrpl45 Mrpl46 Mrpl48 Mrpl49 Mrpl51 Mrpl52 Mrpl53 Mrpl54 Mrpl55 Mrpl57
Mrpl58 Mrpl9 Mrps10 Mrps11 Mrps12 Mrps14 Mrps15 Mrps16 Mrps17 Mrps18a Mrps18b Mrps18c Mrps2 Mrps21 Mrps22 Mrps23 Mrps24 Mrps25 Mrps26 Mrps27 Mrps28 Mrps30 Mrps31 Mrps33 Mrps34
Mrps35 Mrps5 Mrps6 Mrps7 Mrps9 Mrrf Mrs2 Mrtfa Mrtfb Mrto4 Ms4a10 Ms4a12 Ms4a5 Ms4a6d Msantd2 Msantd3 Msc Msh2 Msh3 Msh4 Msh5 Msh6 Msi2 Msl1 Msl2
Msl3 Msl3l2 Msmo1 Msmp Msn Msrb1 Msrb2 Msrb3 Mst1 Mst1r Mstn Msto1 Msx1 Msx3 Mt-Cyb Mt1 Mt2 Mt3 Mta1 Mta2 Mta3 Mtap Mtarc1 Mtarc2 Mtbp
Mtch1 Mtch2 Mtcl1 Mtcl2 Mtcl3 Mtco1 Mtco2 Mtcp1 Mtdh Mterf1a Mterf2 Mterf3 Mterf4 Mtf1 Mtf2 Mtfmt Mtfp1 Mtfr1 Mtfr1l Mtfr2 Mtg1 Mtg2 Mthfd1 Mthfd1l Mthfd2
Mthfd2l Mthfr Mthfsd Mthfsl Mtif2 Mtif3 Mtln Mtmr1 Mtmr10 Mtmr11 Mtmr12 Mtmr14 Mtmr2 Mtmr3 Mtmr4 Mtmr6 Mtmr7 Mtmr9 Mtnap1 Mtnd1 Mtnd2 Mtnd4 Mtnd4l Mtnd5 Mtnd6
Mtnr1a Mto1 Mtor Mtpap Mtpn Mtr Mtres1 Mtrex Mtrf1 Mtrf1l Mtrr Mtss1 Mtss2 Mttp Mturn Mtus1 Mtus2 Mtx1 Mtx2 Mtx3 Muc1 Muc15 Mul1 Mus81 Mustn1
Mutyh Mvb12a Mvb12b Mvd Mvk Mvp Mx2 Mxd1 Mxd3 Mxd4 Mxi1 Mxra7 Mxra8 Myadm Myadml2 Myb Mybbp1a Mybl2 Mybpc1 Mybpc2 Mybpc3 Mybphl Myc Mycbp Mycbp2
Mycbpap Mycl Mycn Myct1 Myd88 Mydgf Myef2 Myg1 Myh10 Myh11 Myh14 Myh3 Myh6 Myh7 Myh7b Myh9 Myl1 Myl12a Myl12b Myl2 Myl3 Myl4 Myl6 Myl6b Myl7
Myl9 Mylip Mylk Mylk3 Mylpf Mynn Myo10 Myo15b Myo18a Myo18b Myo19 Myo1b Myo1c Myo1d Myo1e Myo1h Myo3a Myo5a Myo5b Myo6 Myo7a Myo7b Myo9a Myo9b Myocd
Myof Myog Myom1 Myom2 Myom3 Myorg Myoz2 Mypn Mypop Myrf Myrip Mysm1 Myt1 Myt1l Myzap Mzf1 Mzt1 Mzt2 N4bp1 N4bp2 N4bp2l1 N4bp2l2 N4bp3 Naa10 Naa12
Naa15 Naa16 Naa20 Naa25 Naa30 Naa35 Naa38 Naa40 Naa50 Naa60 Naaa Naalad2 Naaladl2 Nab1 Nab2 Nabp1 Nabp2 Naca Nacad Nacc1 Nacc2 Nadk Nadk2 Nadsyn1 Nae1
Naf1 Naga Nagk Naglu Nagpa Nags Naif1 Nampt Nanos1 Nanos2 Nanp Nans Nap1l1 Nap1l2 Nap1l3 Nap1l4 Nap1l5 Napa Napb Napepld Napg Naprt Narf Nars1 Nars2
Nasp Nat10 Nat2 Nat8f1 Nat8f3 Nat8f4 Nat8f5 Nat9 Natd1 Nav1 Nav2 Nav3 Naxd Naxe Nbas Nbdy Nbea Nbeal1 Nbeal2 Nbl1 Nbn Nbr1 Ncald Ncam1 Ncam2
Ncapd2 Ncapg Ncapg2 Ncaph Ncaph2 Ncbp1 Ncbp2 Ncbp2as2 Ncbp3 Ncdn Nceh1 Ncf1 Ncf2 Ncf4 Nck1 Nck2 Nckap1 Nckap5 Nckap5l Nckipsd Ncln Ncoa1 Ncoa2 Ncoa4 Ncoa5
Ncoa6 Ncoa7 Ncor2 Ncs1 Ncstn Ndc1 Ndc80 Nde1 Ndel1 Ndfip1 Ndfip2 Ndnf Ndor1 Ndrg1 Ndrg2 Ndrg3 Ndrg4 Ndst3 Ndufa1 Ndufa10 Ndufa11 Ndufa12 Ndufa13 Ndufa2 Ndufa3
Ndufa5 Ndufa6 Ndufa7 Ndufa9 Ndufab1 Ndufaf1 Ndufaf2 Ndufaf3 Ndufaf4 Ndufaf5 Ndufaf6 Ndufaf7 Ndufaf8 Ndufb10 Ndufb11 Ndufb11b Ndufb2 Ndufb3 Ndufb4 Ndufb5 Ndufb6 Ndufb7 Ndufb8 Ndufb9 Ndufc1
Ndufc2 Ndufs1 Ndufs2 Ndufs3 Ndufs4 Ndufs5 Ndufs6 Ndufs7 Ndufs8 Ndufv1 Ndufv2 Ndufv3 Nebl Necab1 Necab2 Necab3 Necap1 Necap2 Nectin1 Nectin2 Nectin3 Nedd1 Nedd4 Nedd4l Nedd8
Nedd9 Nefm Negr1 Neil1 Neil2 Neil3 Nek1 Nek11 Nek2 Nek3 Nek4 Nek6 Nek7 Nek8 Nek9 Nelfa Nelfb Nelfcd Nelfe Nemf Nemp1 Nemp2 Nenf Nes Net1
Neu1 Neu2 Neu3 Neurl1a Neurl1b Neurl2 Neurl3 Neurl4 Neurod4 Nexn Nf1 Nf2 Nfam1 Nfasc Nfat5 Nfatc2 Nfatc2ip Nfatc3 Nfatc4 Nfe2l1 Nfe2l2 Nfe2l3 Nfia Nfib Nfic
Nfil3 Nfix Nfkb1 Nfkb2 Nfkbia Nfkbib Nfkbid Nfkbie Nfkbil1 Nfkbiz Nfrkb Nfs1 Nfu1 Nfx1 Nfxl1 Nfya Nfyb Nfyc Ngdn Ngef Ngly1 Ngrn Nhej1 Nherf1 Nherf2
Nherf4 Nhlrc1 Nhlrc2 Nhlrc3 Nhp2 Nhs Nhsl1 Niban1 Niban2 Nicn1 Nicol1 Nid2 Nif3l1 Nifk Nim1k Nin Ninj1 Ninj2 Ninl Nip7 Nipa1 Nipa2 Nipal1 Nipal2 Nipal3
Nipbl Nipsnap1 Nipsnap2 Nipsnap3a Nipsnap3b Nisch Nit1 Nkain1 Nkain2 Nkain4 Nkap Nkapd1 Nkapl Nkd1 Nkd2 Nkiras1 Nkiras2 Nkrf Nktr Nkx2-5 Nkx2-9 Nkx3-1 Nkx6-2 Nle1 Nlgn1
Nlgn2 Nlk Nln Nlrc3 Nlrp10 Nlrp6 Nlrx1 Nmbr Nmd3 Nme1 Nme2 Nme3 Nme4 Nme5 Nme6 Nme7 Nme8 Nmi Nmnat1 Nmnat2 Nmnat3 Nmral1 Nmrk1 Nmrk2 Nmt1
Nmt2 Nmu Nnat Nnmt Nnt Noa1 Noazfp Nob1 Nobox Noc2l Noc3l Noc4l Noct Nod1 Nod2 Nog Nol10 Nol11 Nol12 Nol3 Nol4 Nol4l Nol6 Nol7 Nol8
Nol9 Nolc1 Nom1 Nomo1 Nono Nop10 Nop14 Nop16 Nop2 Nop53 Nop56 Nop58 Nop9 Nopchap1 Nos1ap Nos3 Nosip Nostrin Notch1 Notch3 Notch4 Nova1 Nox1 Nox4 Noxo1
Npas2 Npat Npc1 Npc2 Npcd Npdc1 Npepl1 Npepps Npff Npffr1 Nphp1 Nphp3 Nphp4 Nphs1 Npl Npm1 Npm3 Npnt Nppa Nppb Nppc Npr1 Npr2 Npr3 Nprl2
Nprl3 Npsr1 Nptn Nptx1 Nptx2 Nptxr Npy Npy1r Npy2r Npy4r Npy6r Nqo1 Nqo2 Nr0b2 Nr1d1 Nr1d2 Nr1h2 Nr1h3 Nr1h5 Nr1i2 Nr2c1 Nr2c2 Nr2f1 Nr2f2 Nr2f6
Nr3c2 Nr4a1 Nr4a2 Nr4a3 Nr5a1 Nr5a2 Nr6a1 Nradd Nrap Nras Nrbf2 Nrbp1 Nrcam Nrdc Nrde2 Nrep Nrf1 Nrg2 Nrg4 Nrgn Nrip1 Nrip2 Nrip3 Nrk Nrl
Nrm Nrn1l Nrp1 Nrp2 Nrros Nrsn1 Nrtn Nrxn1 Nrxn2 Nrxn3 Nsa2 Nsd1 Nsd2 Nsd3 Nsdhl Nsf Nsfl1c Nsg1 Nsg2 Nsl1 Nsmaf Nsmce1 Nsmce2 Nsmce3 Nsmce4a
Nsmf Nsrp1 Nsun2 Nsun3 Nsun4 Nsun5 Nsun6 Nsun7 Nt5c Nt5c1a Nt5c2 Nt5c3 Nt5c3b Nt5dc1 Nt5dc2 Nt5dc3 Nt5e Nt5m Ntan1 Ntaq1 Ntf5 Nthl1 Ntm Ntmt1 Ntn1
Ntn3 Ntn4 Ntng2 Ntpcr Ntrk2 Ntsr2 Nuak1 Nuak2 Nub1 Nubp1 Nubp2 Nubpl Nucb1 Nucb2 Nucks1 Nucleolin Nudc Nudcd1 Nudcd2 Nudcd3 Nudt1 Nudt12 Nudt13 Nudt14 Nudt16
Nudt16l1 Nudt17 Nudt18 Nudt19 Nudt2 Nudt21 Nudt3 Nudt4 Nudt5 Nudt6 Nudt7 Nudt8 Nudt9 Nuf2 Nufip1 Nufip2 Nuggc Numa1 Numb Numbl Nup107 Nup133 Nup153 Nup155 Nup188
Nup205 Nup210 Nup214 Nup35 Nup37 Nup42 Nup43 Nup50 Nup54 Nup58 Nup85 Nup88 Nup93 Nupr1 Nus1 Nusap1 Nutf2 Nvl Nwd1 Nxf1 Nxf7 Nxn Nxnl2 Nxpe2 Nxpe3
Nxph1 Nxph3 Nxt1 Nxt2 Nyap1 Oacyl Oaf Oard1 Oas1a Oas1b Oas1c Oas3 Oasl1 Oasl2 Oat Oaz1 Oaz2 Oaz3 Obi1 Obsl1 Ocel1 Ociad1 Ociad2 Ocln Ocrl
Odad1 Odad3 Odad4 Odc1 Odf2 Odf2l Odr4 Ofd1 Oga Ogdh Ogdhl Ogfod1 Ogfod2 Ogfod3 Ogfr Ogfrl1 Ogg1 Ogn Ogt Oip5 Oit3 Ola1 Olfm1 Olfm3 Olfml2a
Olfml2b Olfml3 Olr1 Oma1 Omd Onecut1 Onecut2 Onecut3 Opa1 Opa3 Opcml Ophn1 Oplah Opn1sw Opn3 Oprd1 Oprl1 Optc Optn Or10aa1 Or10ak9 Or10d3 Or13c7c Or1ad1 Or2at4
Or2t43 Or2y6 Or2z8 Or2z9 Or4f60 Or51f1 Or52n2c Or52n4 Or5ak4 Or5b94 Or6c2b Or6p1 Or6x1 Or6y1 Or8b12b Or8b8 Or8g20 Orai1 Orai2 Orai3 Orc1 Orc2 Orc3 Orc4 Orc5
Orc6 Orm2 Orm3 Ormdl1 Ormdl2 Ormdl3 Os9 Osbp Osbp2 Osbpl10 Osbpl11 Osbpl1a Osbpl2 Osbpl3 Osbpl5 Osbpl6 Osbpl7 Osbpl8 Osbpl9 Oscar Oscp1 Oser1 Osgep Osgepl1 Osgin1
Osgin2 Osmr Osr2 Ost4 Ostc Ostf1 Ostm1 Ostn Otc Otof Otogl Otop2 Otos Otub1 Otub2 Otud1 Otud3 Otud4 Otud5 Otud6b Otud7a Otud7b Otulin Otulinl Ovca2
Ovgp1 Oxa1l Oxct1 Oxgr1 Oxld1 Oxnad1 Oxr1 Oxsm Oxsr1 P2rx1 P2rx2 P2rx3 P2rx4 P2rx5 P2rx6 P2ry1 P2ry14 P2ry2 P2ry4 P3h1 P3h2 P3h4 P4ha1 P4ha2 P4hb
P4htm Pa2g4 Pabir1 Pabir2 Pabpc1 Pabpc1l Pabpc4 Pabpc4l Pabpc5 Pabpn1 Pacc1 Pacrg Pacrgl Pacs1 Pacs2 Pacsin1 Pacsin2 Pacsin3 Padi2 Padi3 Padi6 Paf1 Pafah1b1 Pafah1b2 Pafah1b3
Pafah2 Pag1 Pagr1b Paics Paip1 Paip2 Paip2b Pak1 Pak1ip1 Pak3 Pak4 Pak5 Pak6 Pakap Palb2 Pald1 Palld Palm Palmd Pals1 Pals2 Pam Pan2 Pan3 Pank1
Pank2 Pank3 Pank4 Panx1 Paox Papola Papolb Papolg Pappa2 Papss1 Paqr3 Paqr4 Paqr6 Paqr7 Paqr8 Paqr9 Pard3 Pard3b Pard6a Pard6b Parg Park7 Parl Parm1 Parn
Parp10 Parp11 Parp12 Parp14 Parp2 Parp3 Parp4 Parp6 Parp8 Parp9 Parpbp Pars2 Parva Parvb Pask Pate1 Pate2 Patj Patl1 Patz1 Pawr Pax1 Pax2 Pax5 Pax6
Pax9 Paxbp1 Paxip1 Paxx Pbdc1 Pbk Pbld1 Pbld2 Pbrm1 Pbx1 Pbx2 Pbx3 Pbx4 Pbxip1 Pcare Pcbd1 Pcbd2 Pcbp1 Pcbp2 Pcbp3 Pcbp4 Pcca Pccb Pcdh1 Pcdh10
Pcdh12 Pcdh15 Pcdh17 Pcdh18 Pcdh19 Pcdh7 Pcdh8 Pcdh9 Pcdhga11 Pcdhga3 Pcdhga4 Pcdhga6 Pcdhga7 Pcdhga8 Pcdhgb4 Pcdhgb5 Pcdhgc3 Pcdhgc4 Pced1a Pced1b Pcf11 Pcgf1 Pcgf2 Pcgf3 Pcgf5
Pcgf6 Pcid2 Pcif1 Pck1 Pck2 Pclaf Pclo Pcm1 Pcmt1 Pcmtd1 Pcmtd2 Pcna Pcnp Pcnt Pcnx1 Pcnx2 Pcnx3 Pcnx4 Pcolce Pcolce2 Pcp4 Pcp4l1 Pcsk4 Pcsk5 Pcsk7
Pctp Pcx Pcyox1 Pcyox1l Pcyt1a Pcyt1b Pcyt2 Pdap1 Pdcd1 Pdcd10 Pdcd11 Pdcd2 Pdcd2l Pdcd4 Pdcd5 Pdcd6 Pdcd6ip Pdcd7 Pdcl Pdcl3 Pde10a Pde12 Pde1a Pde1b Pde1c
Pde2a Pde3b Pde4a Pde4b Pde4c Pde4d Pde4dip Pde5a Pde6d Pde7a Pde7b Pde8a Pde8b Pde9a Pdf Pdgfa Pdgfc Pdgfd Pdgfra Pdgfrb Pdgfrl Pdha1 Pdhb Pdhx Pdia3
Pdia4 Pdia5 Pdia6 Pdik1l Pdk1 Pdk2 Pdk3 Pdk4 Pdlim1 Pdlim2 Pdlim3 Pdlim4 Pdlim5 Pdlim7 Pdp1 Pdp2 Pdpk1 Pdpn Pdpr Pdrg1 Pds5a Pds5b Pdss1 Pdss2 Pdx1
Pdxdc1 Pdxk Pdxp Pdzd11 Pdzd2 Pdzd4 Pdzd7 Pdzd8 Pdzd9 Pdzph1 Pdzrn3 Pdzrn4 Pea15a Peak1 Pear1 Pebp1 Pecam1 Pecr Peds1 Pef1 Peg10 Peg12 Peg3 Peli1 Peli3
Pelo Pelp1 Pemt Penk Pepd Pepf Per1 Per2 Per3 Perm1 Perp Pes1 Pet100 Pet117 Pex1 Pex10 Pex11a Pex11b Pex11g Pex12 Pex13 Pex14 Pex16 Pex19 Pex26
Pex3 Pex5 Pex5l Pex6 Pex7 Pf4 Pfas Pfdn1 Pfdn2 Pfdn4 Pfdn5 Pfdn6 Pfkfb1 Pfkfb2 Pfkfb3 Pfkfb4 Pfkl Pfkm Pfkp Pfn1 Pfn2 Pfn4 Pgam1 Pgam2 Pgam5
Pgap1 Pgap2 Pgap3 Pgap4 Pgap6 Pgbd1 Pgbd5 Pgd Pgf Pgghg Pggt1b Pgk1 Pgls Pgm1 Pgm2 Pgm2l1 Pgm3 Pgm5 Pgp Pgpep1 Pgpep1l Pgrmc1 Pgrmc2 Pgs1 Phactr1
Phactr2 Phactr3 Phactr4 Phax Phb1 Phb2 Phc2 Phc3 Pheta1 Pheta2 Phf1 Phf10 Phf11 Phf12 Phf13 Phf14 Phf19 Phf2 Phf20 Phf20l1 Phf21a Phf21b Phf23 Phf24 Phf3
Phf5a Phf6 Phf7 Phf8 Phip Phka1 Phka2 Phkb Phkg1 Phkg2 Phlda1 Phlda3 Phldb1 Phldb2 Phlpp1 Phlpp2 Phospho1 Phospho2 Phpt1 Phrf1 Phtf1 Phtf2 Phxr4 Phyh Phyhd1
Phyhip Phyhipl Phykpl Pi4k2a Pi4k2b Pi4ka Pi4kb Pianp Pias1 Pias2 Pias3 Pias4 Picalm Pick1 Pid1 Pidd1 Pierce2 Piezo1 Piezo2 Pif1 Piga Pigb Pigc Pigf Pigg
Pigh Pigk Pigl Pigm Pign Pigo Pigp Pigq Pigs Pigt Pigu Pigv Pigw Pigx Pigyl Pigz Pih1d1 Pih1d2 Pik3ap1 Pik3c2a Pik3c2b Pik3c2g Pik3c3 Pik3ca Pik3cb
Pik3cd Pik3cg Pik3ip1 Pik3r1 Pik3r2 Pik3r3 Pik3r4 Pik3r5 Pikfyve Pim2 Pim3 Pimreg Pin1 Pin1rt1 Pin4 Pink1 Pinlyp Pinx1 Pip4k2a Pip4k2b Pip4k2c Pip4p1 Pip4p2 Pip5k1a Pip5k1b
Pip5k1c Pip5kl1 Pipox Pir Pisd Pithd1 Pitpna Pitpnb Pitpnc1 Pitpnm1 Pitpnm2 Pitpnm3 Pitrm1 Pitx2 Pitx3 Piwil4 Pja1 Pja2 Pjvk Pkd1 Pkd1l1 Pkd1l2 Pkd2 Pkd2l2 Pkdcc
Pkdrej Pkia Pkib Pkig Pkm Pkmyt1 Pkn1 Pkn2 Pkn3 Pknox1 Pknox2 Pkp2 Pkp4 Pla1a Pla2g10 Pla2g12a Pla2g12b Pla2g15 Pla2g2c Pla2g2e Pla2g4a Pla2g4e Pla2g5 Pla2g6 Pla2g7
Pla2r1 Plaa Plaat3 Plac1 Plac8l1 Plag1 Plagl1 Plagl2 Plat Plau Plaur Plbd2 Plcb1 Plcb2 Plcb3 Plcb4 Plcd1 Plcd3 Plcd4 Plcg1 Plcg2 Plch1 Plch2 Plcl1 Plcl2
Plcxd2 Pld1 Pld2 Pld3 Pld5 Plec Plek2 Plekha1 Plekha2 Plekha3 Plekha4 Plekha5 Plekha6 Plekha7 Plekha8 Plekhb1 Plekhb2 Plekhf1 Plekhf2 Plekhg1 Plekhg2 Plekhg3 Plekhg4 Plekhg5 Plekhg6
Plekhh1 Plekhh2 Plekhh3 Plekhj1 Plekhm1 Plekhm2 Plekhm3 Plekho1 Plekho2 Plet1 Plg Plgrkt Plin2 Plin3 Plin4 Plin5 Plk1 Plk2 Plk3 Plk4 Pllp Pln Plod1 Plod2 Plod3
Plp2 Plpbp Plpp1 Plpp2 Plpp3 Plpp4 Plpp5 Plpp6 Plpp7 Plppr1 Plppr2 Plppr3 Plppr4 Plppr5 Plrg1 Pls1 Pls3 Plscr1 Plscr1l1 Plscr2 Plscr3 Plvap Plxdc2 Plxna1 Plxna2
Plxna3 Plxna4 Plxnb1 Plxnb2 Plxnc1 Plxnd1 Pm20d2 Pmaip1 Pmel Pmepa1 Pmf1 Pml Pmm1 Pmm2 Pmp22 Pmpca Pmpcb Pms1 Pms2 Pmvk Pnck Pnisr Pnkd Pnkp Pnlip
Pnma1 Pnma2 Pnma8b Pnmt Pnn Pno1 Pnp Pnp2 Pnpla2 Pnpla3 Pnpla6 Pnpla7 Pnpla8 Pnpo Pnpt1 Pnrc1 Pnrc2 Poc1a Poc1b Poc5 Podn Podnl1 Podxl Podxl2 Pofut1
Pofut2 Pofut4 Pogk Poglut1 Poglut2 Pogz Pola1 Pola2 Polb Pold1 Pold2 Pold3 Pold4 Poldip2 Poldip3 Pole Pole2 Pole3 Pole4 Polg Polg2 Polh Poli Polk Poll
Polm Poln Polq Polr1a Polr1b Polr1c Polr1d Polr1e Polr1f Polr1g Polr1h Polr1has Polr2a Polr2b Polr2c Polr2d Polr2e Polr2f Polr2g Polr2h Polr2i Polr2j Polr2k Polr2l Polr2m
Polr3a Polr3b Polr3c Polr3d Polr3e Polr3f Polr3g Polr3gl Polr3h Polr3k Polrmt Pom121 Pom121l2 Pomgnt1 Pomgnt2 Pomk Pomp Pomt1 Pomt2 Pon2 Pon3 Pop1 Pop4 Pop5 Pop7
Popdc1 Popdc2 Popdc3 Por Postn Pot1a Pot1b Pou2af3 Pou2f1 Pou2f2 Pou3f1 Pou3f3 Pou4f1 Pou5f1 Pou6f1 Pou6f2 Ppa1 Ppa2 Ppan Ppara Ppard Ppargc1a Ppargc1b Ppat Ppcdc
Ppcs Ppdpf Ppfia1 Ppfia2 Ppfia3 Ppfia4 Ppfibp1 Ppfibp2 Pphln1 Ppia Ppib Ppic Ppid Ppie Ppif Ppig Ppih Ppil1 Ppil2 Ppil3 Ppil4 Ppil6 Ppip5k1 Ppip5k2 Ppm1a
Ppm1b Ppm1d Ppm1e Ppm1f Ppm1g Ppm1h Ppm1j Ppm1k Ppm1l Ppm1m Ppme1 Ppox Ppp1ca Ppp1cb Ppp1cc Ppp1r10 Ppp1r11 Ppp1r12a Ppp1r12b Ppp1r12c Ppp1r13b Ppp1r13l Ppp1r14a Ppp1r14b Ppp1r14c
Ppp1r15a Ppp1r15b Ppp1r16a Ppp1r17 Ppp1r18 Ppp1r1c Ppp1r2 Ppp1r21 Ppp1r26 Ppp1r35 Ppp1r36 Ppp1r36dn Ppp1r37 Ppp1r3a Ppp1r3b Ppp1r3c Ppp1r3d Ppp1r3e Ppp1r3f Ppp1r42 Ppp1r7 Ppp1r8 Ppp1r9a Ppp1r9b Ppp2ca
Ppp2cb Ppp2r1a Ppp2r1b Ppp2r2a Ppp2r2c Ppp2r2d Ppp2r3a Ppp2r3c Ppp2r3d Ppp2r5a Ppp2r5b Ppp2r5d Ppp2r5e Ppp3ca Ppp3cb Ppp3cc Ppp3r1 Ppp4c Ppp4r1 Ppp4r2 Ppp4r3a Ppp4r3b Ppp4r4 Ppp5c Ppp6c
Ppp6r1 Ppp6r3 Pprc1 Ppt1 Ppt2 Ppwd1 Pqbp1 Pradc1 Praf2 Prag1 Pram1 Pramel12 Prc1 Prcc Prcd Prcp Prdm1 Prdm10 Prdm11 Prdm15 Prdm16 Prdm2 Prdm4 Prdm5 Prdm6
Prdm8 Prdm9 Prdx1 Prdx2 Prdx3 Prdx4 Prdx5 Prdx6 Preb Prelid1 Prelid2 Prelid3a Prelid3b Prelp Prep Prepl Prex1 Prex2 Prg4 Prickle1 Prickle2 Prickle3 Prickle4 Prim1 Prim2
Prima1 Primpol Prkaa1 Prkaa2 Prkab1 Prkab2 Prkaca Prkacb Prkag1 Prkag2 Prkag3 Prkar1a Prkar1b Prkar2a Prkar2b Prkca Prkcd Prkce Prkcg Prkch Prkci Prkcq Prkcsh Prkcz Prkd1
Prkd2 Prkd3 Prkdc Prkg1 Prkg2 Prkn Prkra Prkrip1 Prkx Prl2c3 Prl6a1 Prlhr Prlr Prmt2 Prmt3 Prmt5 Prmt7 Prmt9 Prn Prnd Prnp Prob1 Procr Prodh Prodh2
Prok2 Prokr1 Prorp Prorsd1 Pros1 Proser1 Proser2 Proser3 Prox1 Prpf18 Prpf19 Prpf3 Prpf31 Prpf38a Prpf38b Prpf39 Prpf4 Prpf40a Prpf40b Prpf4b Prpf6 Prpf8 Prph Prps1 Prps1l3
Prps2 Prpsap1 Prpsap2 Prr11 Prr12 Prr13 Prr14 Prr14l Prr15 Prr16 Prr18 Prr23a2 Prr29 Prr3 Prr33 Prr5 Prr5l Prr7 Prr9 Prrc1 Prrc2a Prrc2b Prrc2c Prrg1 Prrg2
Prrg3 Prrg4 Prrt1b Prrt4 Prrx1 Prrx2 Prss16 Prss23 Prss35 Prss36 Prss41 Prss43 Prss46 Prss50 Prtn3 Prune1 Prune2 Prx Prxl2a Prxl2b Prxl2c Psap Psat1 Psd3 Psd4
Psen1 Psen2 Psenen Psg16 Psip1 Pskh1 Psma1 Psma2 Psma3 Psma4 Psma5 Psma6 Psma7 Psmb1 Psmb10 Psmb2 Psmb3 Psmb4 Psmb5 Psmb6 Psmb7 Psmb8 Psmb9 Psmc1 Psmc2
Psmc3 Psmc3ip Psmc4 Psmc5 Psmc6 Psmd1 Psmd10 Psmd11 Psmd12 Psmd13 Psmd14 Psmd2 Psmd3 Psmd4 Psmd5 Psmd6 Psmd7 Psmd8 Psmd9 Psme1 Psme2 Psme3 Psme3ip1 Psme4 Psmf1
Psmg1 Psmg2 Psmg3 Psmg4 Pspc1 Psph Psrc1 Pstk Pstpip1 Pstpip2 Ptbp1 Ptbp2 Ptbp3 Ptcd1 Ptcd2 Ptcd3 Ptch1 Ptchd4 Ptdss1 Ptdss2 Pten Pter Ptgds Ptger4 Ptges
Ptges2 Ptges3 Ptges3l Ptgfr Ptgfrn Ptgir Ptgis Ptgr2 Ptgr3 Ptgs1 Ptgs2 Pth1r Pthlh Ptk2 Ptk2b Ptk7 Ptma Ptms Ptn Ptov1 Ptp4a1 Ptp4a2 Ptp4a3 Ptpa Ptpdc1
Ptpn1 Ptpn11 Ptpn12 Ptpn13 Ptpn14 Ptpn18 Ptpn2 Ptpn21 Ptpn22 Ptpn23 Ptpn3 Ptpn4 Ptpn5 Ptpn6 Ptpn7 Ptpn9 Ptpra Ptprd Ptpre Ptprf Ptprg Ptprj Ptprk Ptprm Ptprn2
Ptpro Ptprq Ptprs Ptpru Ptprz1 Ptrh1 Ptrh2 Ptrhd1 Pts Pttg1 Pttg1ip Ptx3 Pum1 Pum2 Pum3 Pura Purb Purg Pus1 Pus10 Pus3 Pus7 Pus7l Pusl1 Pvalb
Pvr Pwp1 Pwp2 Pwwp2a Pwwp2b Pwwp3a Pwwp3b Pxdc1 Pxdn Pxk Pxmp2 Pxmp4 Pxn Pxylp1 Pycard Pycr2 Pygb Pygl Pygm Pygo1 Pygo2 Pym1 Pyroxd1 Pyroxd2 Pyurf
Pzp2 Qars1 Qdpr Qki Qng1 Qpctl Qrfprl Qrich1 Qrsl1 Qser1 Qsox1 Qsox2 Qtgal Qtman Qtrt1 Qtrt2 R3hcc1 R3hcc1l R3hdm1 R3hdm2 R3hdm4 Rab10 Rab11a Rab11b Rab11fip1
Rab11fip2 Rab11fip3 Rab11fip4 Rab11fip5 Rab12 Rab13 Rab14 Rab15 Rab17 Rab18 Rab1a Rab1b Rab20 Rab21 Rab22a Rab23 Rab24 Rab26 Rab27a Rab27b Rab28 Rab29 Rab2a Rab2b Rab30
Rab31 Rab32 Rab33b Rab34 Rab35 Rab36 Rab37 Rab38 Rab39a Rab3a Rab3b Rab3c Rab3d Rab3gap1 Rab3gap2 Rab3il1 Rab3ip Rab40b Rab40c Rab42 Rab43 Rab44 Rab4a Rab4b Rab5a
Rab5b Rab5c Rab5if Rab6a Rab6b Rab7 Rab7b Rab8a Rab8b Rab9 Rabep1 Rabep2 Rabepk Rabgap1 Rabgap1l Rabgef1 Rabggta Rabggtb Rabif Rabl2 Rabl3 Rabl6 Rac1 Rac3 Racgap1
Rack1 Rad1 Rad17 Rad18 Rad21 Rad23a Rad23b Rad50 Rad51 Rad51ap1 Rad51ap2 Rad51b Rad51c Rad51d Rad52 Rad54b Rad54l Rad54l2 Rad9a Rad9b Radil Rae1 Raet1e Raf1 Rai1
Rai14 Rai2 Rala Ralb Ralbp1 Ralgapa1 Ralgapa2 Ralgapb Ralgds Ralgps1 Ralgps2 Raly Ramac Ramacl Ramp1 Ramp2 Ran Ranbp1 Ranbp10 Ranbp17 Ranbp2 Ranbp3 Ranbp6 Ranbp9 Rangap1
Rangrf Rap1a Rap1b Rap1gap Rap1gap2 Rap1gds1 Rap2a Rap2c Rapgef1 Rapgef2 Rapgef3 Rapgef4 Rapgef6 Rapgefl1 Raph1 Rapsn Rara Rarb Rarg Rarres1 Rars1 Rars2 Rasa1 Rasa2 Rasa3
Rasa4 Rasal1 Rasal2 Rasal3 Rasd1 Rasd2 Rasef Rasgef1b Rasgef1c Rasgrf2 Rasgrp2 Rasgrp3 Rasip1 Rasl10a Rasl10b Rasl11a Rasl11b Rasl12 Rasl2-9 Rassf1 Rassf10 Rassf2 Rassf3 Rassf4 Rassf5
Rassf7 Rassf8 Raver1 Rb1 Rb1cc1 Rbak Rbbp4 Rbbp5 Rbbp6 Rbbp7 Rbbp8 Rbbp9 Rbck1 Rbfa Rbfox2 Rbfox3 Rbis Rbks Rbl1 Rbl2 Rbm10 Rbm11 Rbm12 Rbm12b1 Rbm12b2
Rbm14 Rbm15 Rbm15b Rbm17 Rbm18 Rbm19 Rbm20 Rbm22 Rbm24 Rbm25 Rbm26 Rbm27 Rbm28 Rbm3 Rbm33 Rbm34 Rbm38 Rbm39 Rbm4 Rbm41 Rbm42 Rbm43 Rbm45 Rbm46 Rbm47
Rbm48 Rbm4b Rbm5 Rbm6 Rbm7 Rbm8a Rbms1 Rbms2 Rbms3 Rbmx Rbmx2 Rbmxl1 Rbp2 Rbp7 Rbpj Rbpjl Rbpms Rbpms2 Rbsn Rbx1 Rc3h1 Rc3h2 Rcan1 Rcan2 Rcan3
Rcbtb1 Rcbtb2 Rcc1 Rcc1l Rcc2 Rccd1 Rce1 Rchy1 Rcl1 Rcn1 Rcn2 Rcn3 Rcor1 Rcor2 Rcor3 Rcsd1 Rcvrn Rdh1 Rdh10 Rdh11 Rdh12 Rdh13 Rdh14 Rdh16 Rdh16f1
Rdh5 Rdh7 Rdh9 Rdm1 Rdx Rec114 Rec8 Reck Recql Recql4 Recql5 Reep2 Reep3 Reep4 Reep5 Reep6 Rela Relb Relch Rell1 Rell2 Reln Relt Rem1 Renbp
Repin1 Reps1 Reps2 Rer1 Rere Rerg Resf1 Rest Retreg1 Retreg2 Retreg3 Retsat Rev1 Rev3l Rex1bd Rexo1 Rexo2 Rexo4 Rexo5 Rfc1 Rfc2 Rfc3 Rfc4 Rfc5 Rfesd
Rffl Rfk Rflna Rflnb Rfng Rft1 Rfwd3 Rfx1 Rfx2 Rfx3 Rfx4 Rfx5 Rfx7 Rfx8 Rfxank Rfxap Rgcc Rgl1 Rgl2 Rgl3 Rgma Rgmb Rgn Rgp1 Rgs10
Rgs11 Rgs12 Rgs16 Rgs17 Rgs19 Rgs2 Rgs20 Rgs22 Rgs3 Rgs6 Rgs7 Rgs8 Rgs9 Rgs9bp Rhbdd1 Rhbdd2 Rhbdd3 Rhbdf1 Rhbdf2 Rhbdl1 Rhbdl2 Rhbdl3 Rhcg Rhd Rheb
Rhebl1 Rhno1 Rhoa Rhob Rhobtb1 Rhobtb2 Rhobtb3 Rhoc Rhod Rhof Rhog Rhoh Rhoj Rhoq Rhot1 Rhot2 Rhou Rhpn1 Rhpn2 Ribc1 Ribc2 Ric1 Ric8a Ric8b Rictor
Rida Rif1 Rigi Riiad1 Rilp Rilpl1 Rilpl2 Rimkla Rimklb Rims2 Rims3 Rims4 Rin1 Rin2 Rin3 Ring1 Rinl Rint1 Riok1 Riok2 Riok3 Riox1 Riox2 Ripk1 Ripk2
Ripk3 Ripk4 Ripor1 Ripor2 Ripor3 Ripply2 Ripply3 Rit1 Rita1 Rlf Rlim Rmc1 Rmdn1 Rmdn2 Rmdn3 Rmi1 Rmi2 Rmnd1 Rmnd5a Rmnd5b Rmp64 Rnase12 Rnase2a Rnase4 Rnaseh1
Rnaseh2a Rnaseh2b Rnaseh2c Rnasek Rnasel Rnaset2a Rnaset2b Rnd1 Rnd2 Rnd3 Rnf10 Rnf103 Rnf11 Rnf111 Rnf112 Rnf113a1 Rnf113a2 Rnf114 Rnf115 Rnf121 Rnf122 Rnf123 Rnf126 Rnf128 Rnf13
Rnf130 Rnf135 Rnf138 Rnf139 Rnf14 Rnf141 Rnf144a Rnf144b Rnf145 Rnf146 Rnf149 Rnf150 Rnf152 Rnf157 Rnf166 Rnf167 Rnf168 Rnf169 Rnf170 Rnf181 Rnf182 Rnf185 Rnf187 Rnf19a Rnf19b
Rnf2 Rnf20 Rnf207 Rnf213 Rnf214 Rnf215 Rnf216 Rnf217 Rnf220 Rnf227 Rnf24 Rnf25 Rnf26 Rnf31 Rnf32 Rnf34 Rnf38 Rnf39 Rnf4 Rnf40 Rnf41 Rnf43 Rnf44 Rnf5 Rnf6
Rnf7 Rnf7l Rnf8 Rnft1 Rnft2 Rngtt Rnmt Rnpc3 Rnpep Rnpepl1 Rnps1 Ro60 Robo1 Robo2 Robo3 Robo4 Rock1 Rock2 Rogdi Rom1 Romo1 Ropn1l Ror1 Ror2 Rora
Rorb Rorc Rp2 Rpa1 Rpa3 Rpain Rpap1 Rpap2 Rpap3 Rpe Rpf1 Rpf2 Rpgr Rpgrip1 Rpgrip1l Rph3al Rpia Rpl10 Rpl10a Rpl11 Rpl12 Rpl13 Rpl13a Rpl14 Rpl15
Rpl17 Rpl18 Rpl18a Rpl19 Rpl21 Rpl22 Rpl22l1 Rpl23 Rpl23a Rpl24 Rpl26 Rpl27 Rpl27a Rpl28 Rpl29 Rpl3 Rpl30 Rpl31 Rpl32 Rpl34 Rpl35 Rpl35a Rpl36 Rpl36a Rpl37
Rpl37a Rpl38 Rpl39 Rpl39l Rpl3l Rpl4 Rpl41 Rpl5 Rpl6 Rpl7 Rpl7a Rpl7l1 Rpl8 Rpl9 Rpl9-ps1 Rpl9-ps6 Rplp0 Rplp1 Rplp2 Rpn1 Rpn2 Rpp14 Rpp21 Rpp25l Rpp30
Rpp38 Rpp40 Rprd1a Rprd1b Rprd2 Rprm Rps10 Rps11 Rps12 Rps13 Rps14 Rps15 Rps15a Rps16 Rps17 Rps18 Rps19 Rps19bp1 Rps2 Rps20 Rps21 Rps23 Rps23rg1 Rps24 Rps25
Rps26 Rps27 Rps27a Rps27l Rps28 Rps29 Rps3 Rps3a1 Rps4x Rps5 Rps6 Rps6ka1 Rps6ka2 Rps6ka3 Rps6ka4 Rps6ka5 Rps6ka6 Rps6kb1 Rps6kb2 Rps6kc1 Rps7 Rps8 Rps9 Rpsa Rptor
Rpusd1 Rpusd2 Rpusd3 Rpusd4 Rraga Rragc Rragd Rras Rras2 Rrbp1 Rreb1 Rrh Rrm1 Rrm2 Rrm2b Rrn3 Rrp1 Rrp12 Rrp15 Rrp1b Rrp36 Rrp7a Rrp8 Rrp9 Rrs1
Rsad1 Rsad2 Rsbn1 Rsbn1l Rsf1 Rsl1 Rsl1d1 Rsl24d1 Rsph1 Rsph3a Rsph3b Rsph4a Rsph9 Rspo2 Rspo4 Rspry1 Rsrc1 Rsrc2 Rsrp1 Rsu1 Rtca Rtcb Rtel1 Rtf1 Rtf2
Rtkn Rtkn2 Rtl6 Rtl8b Rtl8c Rtn1 Rtn2 Rtn3 Rtn4 Rtn4ip1 Rtn4r Rtn4rl1 Rtn4rl2 Rtp2 Rtp3 Rtp4 Rtraf Rttn Rubcn Rubcnl Rufy1 Rufy2 Rufy3 Rufy4 Rundc1
Rundc3a Rundc3b Runx1t1 Runx2 Rusc1 Rusc2 Rusf1 Ruvbl1 Ruvbl2 Rwdd1 Rwdd2a Rwdd2b Rwdd3 Rwdd4a Rxfp1 Rxfp2 Rxfp3 Rxra Rxrb Rxrg Rxylt1 Rybp Ryk Ryr2 Ryr3
S100a1 S100a10 S100a11 S100a13 S100a16 S100a3 S100a4 S100a6 S100pbp S1pr1 S1pr2 S1pr3 S1pr5 Saal1 Sack1b Sack1d Sack1e Sack1h Sacm1l Sacs Sae1 Safb Safb2 Sall2 Sall4
Samd1 Samd10 Samd11 Samd12 Samd13 Samd14 Samd15 Samd4 Samd5 Samd8 Samd9l Samhd1 Samm50 Samtor Sanbr Sap30 Sap30bp Sap30l Sapcd2 Sar1a Sar1b Saraf Sardh Sarm1 Sarnp
Sars1 Sars2 Sart1 Sart3 Sash1 Sass6 Sat1 Sat2 Satb1 Satb2 Sav1 Saxo2 Saxo4 Saxo6 Saysd1 Sbds Sbf1 Sbf2 Sbk1 Sbk2 Sbno1 Sbno2 Sbspon Sc5d Scaf1
Scaf11 Scaf4 Scaf8 Scai Scamp1 Scamp2 Scamp3 Scamp4 Scamp5 Scand1 Scap Scara5 Scarb1 Scarb2 Scarf2 Sccpdh Scd1 Scd2 Scd4 Scel Scfd1 Scfd2 Scg2 Scg3 Scg5
Scgb1c1 Scgb3a2 Schip1 Sclt1 Scly Scmh1 Scml2 Scml4 Scn1a Scn1b Scn2a Scn3a Scn3b Scn5a Scn7a Scnm1 Scnn1g Sco1 Sco2 Scoc Scp2 Scpep1 Scrib Scrn1 Scrn2
Scrn3 Scrt1 Scube1 Scube2 Scx Scyl1 Scyl2 Scyl3 Sdad1 Sdc1 Sdc2 Sdc3 Sdc4 Sdcbp Sdccag8 Sde2 Sdf2 Sdf2l1 Sdf4 Sdha Sdhaf2 Sdhaf3 Sdhaf4 Sdhb Sdhc
Sdhd Sdk1 Sdk2 Sdr39u1 Sdr42e1 Sdsl Sec11a Sec11c Sec13 Sec14l1 Sec14l2 Sec14l5 Sec16a Sec16b Sec22a Sec22b Sec22c Sec23a Sec23b Sec23ip Sec24a Sec24b Sec24c Sec24d Sec31a
Sec31b Sec61a1 Sec61a2 Sec61b Sec61g Sec62 Sec63 Secisbp2 Secisbp2l Seh1l Sel1l Sel1l3 Sele Selenbp1 Selenof Selenoh Selenoi Selenok Selenom Selenon Selenop Selenos Selenov Selenow Selp
Sem1 Sema3a Sema3b Sema3c Sema3d Sema3f Sema3g Sema4a Sema4b Sema4c Sema4d Sema4f Sema4g Sema5a Sema5b Sema6a Sema6b Sema6c Sema6d Senp1 Senp2 Senp3 Senp5 Senp6 Senp7
Senp8 Sephs1 Sephs2 Sepsecs Septin1 Septin10 Septin11 Septin2 Septin3 Septin4 Septin6 Septin7 Septin8 Septin9 Serac1 Serbp1 Serf1 Serf2 Sergef Serhl Serinc1 Serinc2 Serinc3 Serinc4 Serinc5
Serp1 Serp2 Serpina10 Serpina12 Serpina16 Serpina1f Serpina3a Serpina3b Serpina3f Serpina3g Serpina3i Serpina3n Serpina5 Serpina6 Serpinb1a Serpinb6a Serpinb6b Serpinb8 Serpinb9 Serpinb9d Serpind1 Serpine2 Serpinf1 Serpinf2 Serping1
